# MRPS35

Organism: Homo sapiens
Source: Enrichr library BioPlex 2017
Set type: proteins that physically interact with the named protein or belong to its complex
Resource: http://bioplex.hms.harvard.edu/

Genes (36):
AURKAIP1 CCDC59 DAP3 E4F1 FGF8 H2AX HNRNPA1 HNRNPDL MRPS11 MRPS15 MRPS27 MRPS31 MRPS34 NOL12 NOP53 PDGFB PPAN RBM42 RPL18 RPL6 RPS8 RRS1 SNRNP70 TRA2A TRMT10B
ZBTB38 ZBTB48 ZC3H3 ZC3HAV1 ZFC3H1 ZNF169 ZNF2 ZNF263 ZNF324B ZNF331 ZNF707
